GO term: MPP7-DLG1-LIN7 complex
Species: Bos taurus
Database: Gene Ontology annotations
Description: A heterotrimeric protein complex formed by the association of MMP7, DLG1 and either LIN7A or LIN7C; regulates the stability and localization of DLG1 to cell junctions.
Identifier: GO:0097025
Parent terms: is a plasma membrane protein complex; part of adherens junction
Aspect: cellular component
Evidence codes: IBA biological aspect of ancestor

Genes annotated directly (3):
- LIN7C (lin-7 homolog C, crumbs cell polarity complex component): part of, IBA
- LIN7B (lin-7 homolog B, crumbs cell polarity complex component): part of, IBA
- LIN7A (lin-7 homolog A, crumbs cell polarity complex component): part of, IBA
